Organism: Candida tropicalis MYA-3404
Source: Gene Ontology annotations
Aspect: biological process
Evidence codes: IEA electronic annotation

Genes annotated directly: acts upstream of or within, IEA (4):
CTRG_03730, HGT12, NAG3, NAG6

Further genes annotated to more specific terms (1):
- GAL1 (galactokinase)

GO term: hexose transmembrane transport
The process in which hexose is transported across a membrane. Hexoses are aldoses with a chain of six carbon atoms in the molecule.
Identifier: GO:0008645
Parent terms: is a monosaccharide transmembrane transport
Child terms with annotated genes: galactose transmembrane transport (1)
